Compound: ARX-788
Species: Homo sapiens
Database: DGIdb

Targets (16):
- TUBB4B (tubulin beta 4B class IVb): inhibitor; ChEMBL
- TUBA4A (tubulin alpha 4a): inhibitor; ChEMBL
- TUBA3E (tubulin alpha 3e): inhibitor; ChEMBL
- TUBB2A (tubulin beta 2A class IIa): inhibitor; ChEMBL
- TUBB3 (tubulin beta 3 class III): inhibitor; ChEMBL
- TUBA1C (tubulin alpha 1c): inhibitor; ChEMBL
- ERBB2 (erb-b2 receptor tyrosine kinase 2): binder; ChEMBL
- TUBB6 (tubulin beta 6 class V): inhibitor; ChEMBL
- TUBA1B (tubulin alpha 1b): inhibitor; ChEMBL
- TUBB (tubulin beta class I): inhibitor; ChEMBL
- TUBB1 (tubulin beta 1 class VI): inhibitor; ChEMBL
- TUBB4A (tubulin beta 4A class IVa): inhibitor; ChEMBL
- TUBB2B (tubulin beta 2B class IIb): inhibitor; ChEMBL
- TUBB8 (tubulin beta 8 class VIII): inhibitor; ChEMBL
- TUBA1A (tubulin alpha 1a): inhibitor; ChEMBL
- TUBA3C (tubulin alpha 3c): inhibitor; ChEMBL
